ZNF133 (zinc finger protein 133)
Homo sapiens, ChEA3 tissue library, skin

Content: genes co-expressed with the factor in samples of this tissue

Co-expressed genes (300):
RP3-355L5.3, AIMP1P2, RP11-178L8.1, AF146191.1, RARRES2P4, UBE2Q2P12, HNRNPA1P45, BTF3L4P4, RP4-687K1.2, SLC7A7, CEACAMP11, SMARCD3, RP11-136I13.1, RP11-1060J15.5, STPG4, RCC2P7, RP11-80I15.1, PCDHB15, RP11-380G5.3, MRPL53P1, DDX18P1, C9orf152, RP11-492I2.1, RP11-318G8.1, UBE2FP3,
PMS2P1, RP11-474D14.2, SMYD4, POLR2H, NHS, LCMT1, NDUFA7, AC024592.12, ZP3, SSR4P1, RPS19, ELL2P1, ACOT8, SIRPB2, CAMP, HIGD2A, ZBTB24, COX14, R3HDM2P2, LACTB, MRPL40, TMEM179B, RP1-7G5.5, GEMIN7, TRAPPC2B,
MED18, SLC39A4, TMEM258, IFITM1, RP11-347J14.4, STAG3L1, TAMM41, DASS-161H22.6, XXBAC-BPG181B23.6, C19orf25, SMIM22, NDUFA3, CGB5, ATP6V1G2-DDX39B, MT-CO2, RAET1G, UFD1, HMGCL, CTD-2194F4.2, ROMO1, KRTCAP2, MRPS18A, ECE2, UBE2L6, ELOB,
CH507-42P11.2, EIF6, HIKESHI, ISG20, DUSP13B, SAA4, UQCC2, PSME1, AC008264.4, TRPV4, RP11-208G20.2, ARGFXP2, THAP3, AGTRAP, SUGCT, PARS2, RP11-80H18.3, STPG1, ATP6V1F, ACSM6, GPR55, FTSJ3, AK1, LRRC37A5P, MRPL27,
THEM4, BDNF, TMEM265, CICP12, C6orf163, STYXL1, POLR1C, PTRHD1, TRIM16L, FMC1, POLR2I, IFI35, DHRS1, PNKD, OR7E91P, NOP16, CEP89, DQX1, SAA2-SAA4, HSH2D, USP18, STX8, PPCDC, OR6R2P, GSTZ1,
NUDT5, SLC50A1, NSMCE1, COX6A1, SLC27A5, MRPS21, MKRN2OS, SSR4, MRPL2, CHMP4A, PLEKHG7, POLR2F, RAE1, TPI1, CTD-2651C21.3, VPS28, NOP10, TRAPPC4, COX5B, USE1, RBM4, PIGF, CINP, GJB5, CCDC51,
GAST, EMG1, AIMP2, DPAGT1, NAGK, OSGEP, SHLD1, SLC13A3, FXYD4, SDHAF4, COMMD9, ANKRD13C-DT, SCNM1, MTLN, OAS1, AP1M2, AC083863.5, TXN2, RBSN, NTPCR, NDUFC1, GOT1, APOBEC3H, OR7A17, RPF2,
NDUFB9, CIAPIN1, CTD-2139B15.1, BUD23, PSMC5, NANS, MED11, PUDPP1, SNU13, PGAM1P10, MAPK12, RABGGTA, PRDX2, SMIM26, NGDN, WFDC3, RPP25L, PNPLA4, RP11-411B6.6, GSTK1, ERGIC3, M1AP, PRDX5, EXOSC4, CCDC136,
MIF4GD, BTG4, UQCR10, MRPS17, POLR1H, RP11-26H16.4, ZNF611, TIMM22, NR2C2AP, MIA2, COX4I1, MYBPHL, C19orf53, PSMB3, FLAD1, RPL31P52, TREM2, SUPT7L, GOLT1A, PSENEN, ELL3, HINFP, UPF3A, SNX22, CPA5,
TSPAN31, YIPF1, SYCE3, TMEM186, ORMDL2, WDR83OS, TMEM208, TARS2, NBDY, MUL1, PRR13, RP11-425L10.1, MRPS18B, SF3B5, MRPL24, SYS1, OTUB1, AL590763.16, SERF2, TPI1P1, PSMB9, LYRM4, SPACA9, WDR73, RFXANK,
RANGRF, RP4-533D7.3, BIK, CCNH, C14orf119, RPL36, TREML1, ZNF691, NDUFC2-KCTD14, LMBR1L, BCAP31, MRPL22, EIF3K, S100A11, RP11-462H3.2, ERAL1, POLR2G, VGLL1, ATP5MC1, NME1, NDUFA13, B9D1, APOC4, SLAMF9, BCS1L,
PMS2P7, SLC25A19, NUTF2, CDK5RAP1, APEX2, ERCC6L2, DHDDS, SNX11, MRPS7, TRMT112, NICN1, ALG9, TSFM, MGST2, OR7E10P, SCN8A, TMEM253, NECTIN4-AS1, NDUFB2, C6orf52, TMPRSS7, PROCR, RP11-296A16.1, ACY1, LAMTOR2
